microRNA set: Syngap1
Species: Mus musculus
Database: miEAA, NPInter mature

microRNAs (2):
- mmu-miR-101a-3p
- mmu-miR-101b-3p
